# TG(20:3n6/18:3(6Z,9Z,12Z)/18:4(6Z,9Z,12Z,15Z))

Organism: Homo sapiens
Source: Harmonizome dataset HMDB Metabolites of Enzymes
Set type: metabolite
Association: protein-metabolite associations by manual literature curation
Measurement: association by literature curation

Genes (34):
PNPLA3, CETP, LIPF, CD36, MOGAT3, MTTP, CEL, MGLL, APOA1, LIPC, LIPG, CPT1B, PNLIPRP1, APOE, APOA4, CPT1A, PNLIPRP2, LIPE, SLC27A1, LIPA, MOGAT2, APOC3, PLB1, P4HB, MOGAT1,
DGAT2, APOB, LPL, PNPLA4, CES1, PNLIP, CPT2, APOA5, DGAT1

Link: http://www.hmdb.ca/metabolites/HMDB53851
